PRSS21 (Homo sapiens): relations recorded in curated interaction databases

PRSS21 interacts with AAR2 (BioGRID) [PMID 28515276]; ABHD17B (BioGRID) [PMID 33961781]; ABI1 (HPRD) [PMID 16055720]; ABL1 (HPRD) [PMID 10945997]; ALG9 (BioGRID) [PMID 33961781]; APBB1 (HPRD) [PMID 10945997, 16055720]; APBB1IP (HPRD) [PMID 15469846]; BST1 (BioGRID) [PMID 33961781]; CANX (BioGRID) [PMID 33961781]; CRKL (HPRD) [PMID 10945997]; CYFIP2 (HPRD) [PMID 16055720]; DNMBP (HPRD) [PMID 14506234]; ENAH (HPRD) [PMID 16055720]; FBXO6 (BioGRID) [PMID 22268729]; FKBP14 (BioGRID) [PMID 33961781]; FYB1 (HPRD) [PMID 10747096]; FYN (HPRD) [PMID 10945997]; H4C1 (BioGRID) [PMID 30804502]; H4C11 (BioGRID) [PMID 30804502]; H4C12 (BioGRID) [PMID 30804502]; H4C13 (BioGRID) [PMID 30804502]; H4C14 (BioGRID) [PMID 30804502]; H4C15 (BioGRID) [PMID 30804502]; H4C16 (BioGRID) [PMID 30804502]; H4C2 (BioGRID) [PMID 30804502].
PRSS21 interacts with H4C3 (BioGRID) [PMID 30804502]; H4C4 (BioGRID) [PMID 30804502]; H4C5 (BioGRID) [PMID 30804502]; H4C6 (BioGRID) [PMID 30804502]; H4C8 (BioGRID) [PMID 30804502]; H4C9 (BioGRID) [PMID 30804502]; HCK (HPRD) [PMID 12029088]; HNRNPH1 (BioGRID) [PMID 26760575]; HSPA5 (BioGRID) [PMID 33961781]; LGALS3BP (IntAct/BioGRID) [PMID 26496610]; LYN (HPRD) [PMID 10945997]; MAP1B (BioGRID) [PMID 35777956]; MBOAT1 (IntAct/BioGRID) [PMID 26496610]; NCKAP1 (HPRD) [PMID 16055720]; NCSTN (IntAct/BioGRID) [PMID 26496610]; OR14J1 (BioGRID) [PMID 33961781]; PAFAH1B2 (IntAct) [PMID 26496610]; PARP2 (IntAct) [PMID 21812934]; PFN2 (HPRD) [PMID 10945997]; RHOU (BioGRID) [PMID 31871319]; ROBO1 (BioGRID) [PMID 33961781]; RTEL1 (BioGRID) [PMID 26496610]; SECTM1 (IntAct) [PMID 30833792]; SEMA6A (HPRD) [PMID 10993894]; SERPINB5 (IntAct) [PMID 20211623].
PRSS21 interacts with SMOC1 (BioGRID) [PMID 33961781]; SPCS1 (BioGRID) [PMID 33961781]; SPTA1 (HPRD) [PMID 16336193]; SPTAN1 (HPRD) [PMID 15656790]; SRC (HPRD) [PMID 10945997]; TES (HPRD) [PMID 15656790]; TGOLN2 (BioGRID) [PMID 35696571]; TMEM106B (BioGRID) [PMID 33545068]; TUBG1 (IntAct/BioGRID) [PMID 26496610]; UBE2Q1 (BioGRID) [PMID 33961781]; VASP (HPRD) [PMID 16055720]; WAPL (BioGRID) [PMID 33961781]; WAS (HPRD) [PMID 16055720]; WASF2 (HPRD) [PMID 16055720]; WASL (HPRD) [PMID 16055720]; WIPF1 (HPRD) [PMID 16055720]; WIPF2 (HPRD) [PMID 16055720].